ARHGAP4 (Homo sapiens): relations recorded in curated interaction databases

ARHGAP4 interacts with ANKFY1 (BioGRID) [PMID 32203420]; ATF2 (BIND) [PMID 15546613]; BTF3 (BioGRID) [PMID 33644029]; CAMSAP3 (BioGRID) [PMID 32203420]; CSTA (IntAct/BioGRID) [PMID 32203420]; CTCF (BIND) [PMID 15669143]; DEPTOR (BioGRID) [PMID 35216969]; E2F1 (BIND) [PMID 11799066, 11799067]; E2F2 (BIND) [PMID 11799066]; E2F3 (BIND) [PMID 11799066]; E2F4 (BIND) [PMID 11799066, 11799067, 15525513, 15782160]; FAM167A (BioGRID) [PMID 33961781]; FASLG (IntAct) [PMID 16318909]; FMNL1 (BioGRID) [PMID 23182705]; H2BC9 (IntAct/BioGRID) [PMID 30021884]; H3-3A (BIND) [PMID 15669143]; H3-3B (BIND) [PMID 15669143]; HMGN2 (IntAct/BioGRID) [PMID 30021884]; IPO9 (IntAct) [PMID 32203420]; JUN (BIND) [PMID 15546613]; MAP3K1 (BioGRID) [PMID 14581471]; MYCBP (BioGRID) [PMID 32203420]; NPAS1 (BioGRID) [PMID 33961781]; NRAS (HPRD) [PMID 10655059]; PCBP1 (BioGRID) [PMID 26344197].
ARHGAP4 interacts with POLR2A (BIND) [PMID 15899964]; PRNP (BioGRID) [PMID 36543142]; RAC1 (BioGRID) [PMID 32203420]; RANBP9 (BioGRID) [PMID 32203420]; RBL1 (BIND) [PMID 11799066]; RBL2 (BIND) [PMID 11799066, 15525513]; ROBO1 (IntAct/DIP) [PMID 26365803]; RPS29 (BioGRID) [PMID 32203420]; S100A9 (BioGRID) [PMID 32203420]; SCARNA22 (BioGRID) [PMID 22751105]; SMARCA2 (BioGRID) [PMID 31753913]; SMARCC2 (IntAct/BioGRID) [PMID 32203420]; TAF1 (BIND) [PMID 15899964]; TRIM25 (BioGRID) [PMID 29117863]; WDR33 (BioGRID) [PMID 32203420]; ZNF252P-AS1 (BioGRID) [PMID 33961781].